Organism: Sus scrofa
Source: Gene Ontology annotations
Aspect: biological process
Evidence codes: IBA biological aspect of ancestor

Genes annotated directly (1):
- RPS21 (ribosomal protein S21): involved in, IBA

GO term: endonucleolytic cleavage to generate mature 3'-end of SSU-rRNA from (SSU-rRNA, 5.8S rRNA, LSU-rRNA)
Endonucleolytic cleavage at the 3'-end of the SSU-rRNA from an originally tricistronic rRNA transcript that contained the Small Subunit (SSU) rRNA, the 5.8S rRNA, and the Large Subunit (LSU) rRNA in that order from 5' to 3' along the primary transcript, to produce the mature end of the SSU-rRNA.
Identifier: GO:0000461
Parent terms: is a endonucleolytic cleavage of tricistronic rRNA transcript (SSU-rRNA, 5.8S rRNA, LSU-rRNA); is a rRNA 3'-end processing; part of maturation of SSU-rRNA from tricistronic rRNA transcript (SSU-rRNA, 5.8S rRNA, LSU-rRNA)
